# left ventricular failure

Organism: Mus musculus
Source: Rat Genome Database disease ontology annotations
Evidence codes: EXP inferred from experiment; IEP expression pattern; ISO sequence orthology

A congestive heart failure that is characterized by dysfunction of the left ventricle, resulting insufficient delivery of blood to vital organs.

Genes annotated directly (56):
- Adrb2 (adrenergic receptor, beta 2): ISO from CTD PMID:25193472
- Cxcl12 (C-X-C motif chemokine ligand 12): ISO from CTD PMID:34310909
- Ckb (creatine kinase, brain): ISO PMID:12039490
- Vdac1 (voltage-dependent anion channel 1): ISO from CTD PMID:25488258
- Nr3c2 (nuclear receptor subfamily 3, group C, member 2): ISO from CTD PMID:21321305
- Pik3ca (phosphatidylinositol-4,5-bisphosphate 3-kinase catalytic subunit alpha): ISO from CTD PMID:31025080
- Cst3 (cystatin C): ISO PMID:19741512
- Pnpla2 (patatin-like phospholipase domain containing 2): ISO from CTD PMID:35218467
- Fas (Fas cell surface death receptor): ISO from CTD PMID:11809923
- Dkk3 (dickkopf WNT signaling pathway inhibitor 3): ISO from CTD PMID:40262053
- Cast (calpastatin): ISO from CTD PMID:34365571
- Idh2 (isocitrate dehydrogenase 2 (NADP+), mitochondrial): ISO from CTD PMID:27469509
- Akt1 (Akt serine/threonine kinase 1): ISO from CTD PMID:39477182
- Plpp3 (phospholipid phosphatase 3): ISO from CTD PMID:28982073
- Mir141 (microRNA 141): ISO from CTD PMID:34289745
- Ctnnb1 (catenin beta 1): ISO from CTD PMID:29394407
- Adora1 (adenosine A1 receptor): ISO PMID:17211253
- Sod2 (superoxide dismutase 2, mitochondrial): ISO from CTD PMID:19293248
- Csf3 (colony stimulating factor 3 (granulocyte)): ISO from CTD PMID:12926135
- Pln (phospholamban): ISO from CTD PMID:14991071
- Lepr (leptin receptor): ISO from CTD PMID:35235096
- Mettl14 (methyltransferase 14, N6-adenosine-methyltransferase subunit): ISO from CTD PMID:34648132
- Itln1 (intelectin 1 (galactofuranose binding)): ISO from CTD PMID:23555749
- Ckm (creatine kinase, muscle): ISO PMID:12039490
- Tnnt2 (troponin T2, cardiac): ISO from CTD PMID:14618274
- Slc9a3 (solute carrier family 9 (sodium/hydrogen exchanger), member 3): ISO PMID:22031782
- Atp1a3 (ATPase, Na+/K+ transporting, alpha 3 polypeptide): ISO from CTD PMID:18418421
- Fndc5 (fibronectin type III domain containing 5): ISO from CTD PMID:30703374
- Nnmt (nicotinamide N-methyltransferase): disease progression, ISO PMID:29872082
- Il6 (interleukin 6): ISO from CTD PMID:16286589
- Prkaa2 (protein kinase, AMP-activated, alpha 2 catalytic subunit): ISO from CTD PMID:29753072
- F2 (coagulation factor II): severity, ISO PMID:16122628
- Rac1 (Rac family small GTPase 1): ISO from CTD PMID:28710503
- Sirt1 (sirtuin 1): ISO from CTD PMID:37030624
- Igf2r (insulin-like growth factor 2 receptor): ISO from CTD PMID:36462176
- Ampd1 (adenosine monophosphate deaminase 1): susceptibility, ISO PMID:15309698
- Cs (citrate synthase): treatment, ISO PMID:31403269
- Atp2a2 (ATPase, Ca++ transporting, cardiac muscle, slow twitch 2): ISO from CTD PMID:21217071
- Adcy5 (adenylate cyclase 5): ISO from CTD PMID:25193472
- Mff (mitochondrial fission factor): ISO from CTD PMID:23867156
- Esrra (estrogen related receptor, alpha): IEP PMID:21825219
- Apoe (apolipoprotein E): ISO PMID:15077085
- Sirt6 (sirtuin 6): ISO from CTD PMID:34713381
- Plat (plasminogen activator, tissue): ISO from CTD PMID:8763515
- Nfe2l2 (nuclear factor, erythroid derived 2, like 2): ISO from CTD PMID:29353218
- Ins2 (insulin II): ISO from CTD PMID:11872684
- Mir125b-2 (microRNA 125b-2): ISO from CTD PMID:29122578
- Nppb (natriuretic peptide type B): ISO from CTD PMID:16689991; ISO PMID:22071162
- Dsp (desmoplakin): ISO from ClinVar PMID:20400443
- Ephx2 (epoxide hydrolase 2, cytoplasmic): ISO from CTD PMID:19834332
- Tlr4 (toll-like receptor 4): ISO from CTD PMID:27442881
- Atm (ataxia telangiectasia mutated): ISO from CTD PMID:24358288
- Ins1 (insulin I): EXP from CTD PMID:29682576
- Myh6 (myosin, heavy polypeptide 6, cardiac muscle, alpha): ISO from CTD PMID:31078745
- Agt (angiotensinogen): ISO from CTD PMID:24688123
- Mir761 (microRNA 761): ISO from CTD PMID:23867156

Further genes annotated to more specific terms (1):
- Ppargc1a (peroxisome proliferative activated receptor, gamma, coactivator 1 alpha)

Identifier: DOID:0051064
Synonyms: left heart failure; left ventricular dysfunction; left ventricular dysfunctions
Parent terms: is a Ventricular Dysfunction
Child terms with annotated genes: Takotsubo Cardiomyopathy (1)
